Organism: Rattus norvegicus
Source: Gene Ontology annotations
Aspect: molecular function
Evidence codes: IBA biological aspect of ancestor; IC inferred by curator; IDA direct assay; IEA electronic annotation; IPI physical interaction; ISO sequence orthology; ISS sequence or structural similarity

Genes annotated directly (23):
- Aftph (aftiphilin): enables, IEA; IBA; ISO
- Ap1b1 (adaptor related protein complex 1 subunit beta 1): enables, IC PMID:8262066; IEA
- Ap2b1 (adaptor related protein complex 2 subunit beta 1): enables, IDA PMID:8262066; IEA; IBA; ISO
- Ap4b1 (adaptor related protein complex 4 subunit beta 1): enables, IEA
- Arrb1 (arrestin, beta 1): enables, IDA PMID:17513300
- Bcl2l1 (Bcl2-like 1): enables, IPI with Clta PMID:23792689
- Clba1: enables, IEA; IBA
- Clint1: enables, IDA PMID:12213833; IEA; ISO
- Dnm1l (dynamin 1-like): enables, IPI with Clta PMID:23792689
- Hip1 (huntingtin interacting protein 1): enables, IDA PMID:11889126; IEA; ISO
- Picalm: enables, IDA PMID:11161218; IEA; ISS; ISO
- Sclt1: enables, IDA PMID:15797711
- Snap91 (synaptosome associated protein 91): enables, IPI with UniProtKB:Q00610 PMID:11756460; IEA
- Syt1 (synaptotagmin 1): enables, IDA PMID:7791877
- Syt3 (synaptotagmin 3): enables, IDA PMID:7791877
- Syt4 (synaptotagmin 4): enables, IDA PMID:7791877
- Syt5 (synaptotagmin 5): enables, IDA PMID:7791877
- Syt7 (synaptotagmin 7): enables, IDA PMID:7791877
- Syt8 (synaptotagmin 8): enables, IDA PMID:7791877
- Tom1l1 (target of myb1 like 1 membrane trafficking protein): enables, IBA; ISO
- Tom1l2 (target of myb1 like 2 membrane trafficking protein): enables, IBA; IEA; ISO
- Trpc5 (transient receptor potential cation channel, subfamily C, member 5): enables, IDA PMID:16025302
- Trpc6 (transient receptor potential cation channel, subfamily C, member 6): enables, IDA PMID:16025302

Genes annotated directly: enables, IBA (5):
- Mycbpap (Mycbp associated protein)
- Epn1 (Epsin 1)
- Gak (cyclin G associated kinase)
- Epn2 (epsin 2)
- Epn3 (epsin 3)

Genes annotated directly: enables, IEA; ISO (4):
Hip1r Lrrk2 Ncald Tom1

Genes annotated directly: enables, ISO (7):
Ccdc158, Cd2ap, Dab2, Ldlrap1, Pik3c2a, Smap1, Syt6

Further genes annotated to more specific terms (11):
Caly, Cemip, Clta, Cltb, Cltc, Gpr107, Lmbrd1, Lrp1, Nsg1, Nsg2, Plk2

GO term: clathrin binding
Binding to a clathrin heavy or light chain, the main components of the coat of coated vesicles and coated pits, and which also occurs in synaptic vesicles.
Identifier: GO:0030276
Parent terms: is a protein binding
Child terms with annotated genes: clathrin heavy chain binding (10); clathrin light chain binding (6)
